# generalized anxiety disorder

Organism: Xenopus laevis
Source: Alliance of Genome Resources disease annotations
Evidence codes: IEA electronic annotation

An anxiety disorder that is characterized by long-lasting anxiety that is not focused on any one object or situation.

Associated genes (8):
- gper1.L (G protein-coupled estrogen receptor 1 L homeolog): marker via orthology, IEA based on GPER1 (Hsa)
- gper1.S (G protein-coupled estrogen receptor 1 S homeolog): marker via orthology, IEA based on GPER1 (Hsa)
- htr1b.L (5-hydroxytryptamine (serotonin) receptor 1B, G protein-coupled L homeolog): implicated via orthology, IEA based on HTR1B (Hsa)
- htr1b.S (5-hydroxytryptamine (serotonin) receptor 1B, G protein-coupled S homeolog): implicated via orthology, IEA based on HTR1B (Hsa)
- slc6a4.L (solute carrier family 6 (neurotransmitter transporter), member 4 L homeolog): implicated via orthology, IEA based on SLC6A4 (Hsa)
- slc6a4.S (solute carrier family 6 (neurotransmitter transporter), member 4 S homeolog): implicated via orthology, IEA based on SLC6A4 (Hsa)
- slc6a4l.L (solute carrier family 6 (neurotransmitter transporter), member 4 like L homeolog): implicated via orthology, IEA based on SLC6A4 (Hsa)
- slc6a4l.S (solute carrier family 6 (neurotransmitter transporter), member 4 like S homeolog): implicated via orthology, IEA based on SLC6A4 (Hsa)

Identifier: DOID:14320
Parent terms: is a anxiety disorder
